Isolated scaphocephaly ORPHA:35093
Homo sapiens, Enrichr library Orphanet Augmented 2021

Set type: genes associated with a disease
Resource: http://www.orphadata.org/

Genes (103):
ABL1, ADAMTS7, AGRN, AKT1S1, ALX4, ANKRD13B, ANTXR1, ARHGAP39, ARHGEF17, ARHGEF25, B4GALT2, BMP1, CASKIN2, CBARP, CD276, CDH24, CDK16, CDR2L, CEP170B, CHST3, CNOT12, COL6A1, CSNK1E, CSPG4, DBN1,
DLG5, DVL1, EIF4G1, ERF, FAM171A2, FASN, FGD1, FJX1, FKBP10, FOXC1, FOXD1, FSCN1, FZD7, FZD8, GLIS2, GNA11, GPC1, GPR176, GPSM1, HDLBP, HOXC6, HOXC8, HOXC9, KAZALD1, KHSRP,
KIF7, KIRREL1, LLGL1, LMNB2, LRFN4, LZTS2, MARVELD1, MEGF8, MEX3D, MRC2, MTSS2, NACC1, NAT14, NLGN2, NR2F6, NT5DC2, NUMBL, P3H3, P3H4, PACSIN3, PCGF2, PLXNA1, PTMS, RAB3IL1, RAC3,
RHBDF1, SCAF1, SCARF2, SCRIB, SERPINH1, SH3GL1, SIX5, SLC4A2, SMAD6, SPINDOC, STC2, SYDE1, TBC1D16, TBX18, TEAD1, TEAD2, TEAD3, TEAD4, TWIST1, TWIST2, VASN, VAX2, WIZ, ZNF205, ZNF503,
ZNF512B, ZNF629, ZNF768
